# Prolinemia Type II

Organism: Mus musculus
Source: PathWhiz, Enrichment Map gene sets
Note: members projected from human orthologs

Genes (20):
Cps1, Gamt, P4ha3, Prodh, Asl, Gatm, Eprs1, Nos1, Got1, Ass1, Rars2, Pycr2, Aldh4a1, Glud1, Dao, Ckb, Oat, Otc, Arg1, Slc25a15

Identifier: PW000087
